# folic acid binding

Organism: Arabidopsis thaliana
Source: Gene Ontology annotations
Aspect: molecular function
Evidence codes: IDA direct assay; IEA electronic annotation

Binding to folic acid, pteroylglutamic acid. Folic acid is widely distributed as a member of the vitamin B complex and is essential for the synthesis of purine and pyrimidines.

Genes annotated directly (2):
- AT2G20830 (folic acid binding / transferase): enables, IEA
- AT5G27830 (folate receptor family protein): enables, IDA PMID:29231735

Identifier: GO:0005542
Synonyms: folate binding; vitamin B9 binding; vitamin M binding
Parent terms: is a vitamin binding; is a carboxylic acid binding; is a modified amino acid binding; is a heterocyclic compound binding
